Organism: Gallus gallus
Source: Gene Ontology annotations
Aspect: cellular component
Further genes annotated only to more specific terms: 915
Evidence codes: IEA electronic annotation

Genes annotated directly (1):
- PLD1 (phospholipase D1): located in, IEA

GO term: organelle subcompartment
A compartment that consists of a lumen and an enclosing membrane, and is part of an organelle.
Identifier: GO:0031984
Synonyms: suborganelle compartment
Parent terms: is a cellular anatomical structure; part of membrane-bounded organelle; part of intracellular organelle
Child terms with annotated genes: Golgi apparatus subcompartment (235); endoplasmic reticulum subcompartment (709)
